Transcription factor: LMX1A (LIM homeobox transcription factor 1 alpha)
Species: Homo sapiens
Database: ChEA3 tissue library, pancreas
Content: genes co-expressed with the factor in samples of this tissue

Co-expressed genes (300):
GLYATL3 AQP10 FAM181B CDHR3 DDC LMX1B HES6 ADGRG4 CHGA RP11-404K5.2 NRXN3 PPP6R2P1 RP11-40A7.2 RNF224 RPRML KCNH6 ASIC5 SLC34A3 PROC VWA5B2 SI ITIH1 MFAP4 RIMBP2 VTN
LARP7P4 MTND4P1 BTBD17 AGT FAR2P4 TCP10L2 FTCD PAX4 KCTD12 RPRM HS3ST4 ERICH3 CACNA2D1 FEV ACSS3 PHB1P17 GALNT16 PNMA3 NPW TMEM190 MVB12B GFRA3 PGM5P4 TSPAN32 KCNT2
CCDC162P VSTM2L ELFN1 TPH1 F7 ARID3A PPP2R3B FAR2P1 ASIC4 PLD3 OR2L5 NRAP MID1IP1 PBXIP1 FIGNL2 KCNH8 SLC18A1 GNAT1 AC104131.1 TLCD4 BTG2 ARX CAMSAP3 ADGRD1 CLSTN3
LLGL1 IHH DPP10 NPHS1 TMEM164 WSB1 TFAP2B GATA4 CCDC8 CDH12 RDH12 PCDHA10 QPRT KLHDC8B PCDH8P1 HES1 RYR1 RP11-589F5.4 SERPINA11 SBK1 SERPINF2 TRNP1 GIPR GABRA5 PCDHB5
GPBAR1 LRCH2 UGT2B24P TMEM121B SRRM4 MGAM CELSR3 ZFTA GLTPD2 FBRSL1 C2CD4C ISX DOP1B CDKN1C TMTC1 MAGED4 OCA2 RP11-498M14.2 MPPED1 MLN HPN B3GAT1 RP4-669L17.8 CECR2 VIL1
LRRTM1 CYSRT1 FOXA2 CAMKV FAM171A2 CCDC154 BCAM IGFBP2 MFRP MAB21L4 DUSP15 PLEKHG6 CRTC1 CADM3 ANKRD53 GRIK3 ADGRA1 PCDHGB4 HABP2 CELSR2 FGF4 KALRN FGF11 SEZ6L BCL7A
KIF19 RP11-656G20.1 OR8H2 PTCHD3P3 CASK XCR1 CLXN TDO2 KDM6B VGLL2 HIC2 RCOR2 GFRA1 SSTR2 MLXIPL RAP1GAP2 DENND2A ARL10 EMID1 UGT2B7 JPH3 CLUHP4 GPR50 ZNF863P MARCKS
SSPOP FOXA1 GUCY2C SARM1 C8B AC023274.6 ADORA2A RBM46 LARGE1 P2RX4 ECE1 CLIC6 RP11-261B23.1 DCX IRF2BPL DSP NR2F6 NEUROD1 ARHGAP42P2 PCDHB2 PCDHB8 CYP4F27P IGSF10 PRODH2 SMIM10L2B
MEX3B PDE6B SYNPR SHROOM2 TRO ARID3B DPEP3 MKRN4P TRAV18 KLF2P1 ADAMTSL1 F10 TMEM231 PLXNC1 ACSL1 TARDBPP2 CBARP TMEM74B PPP1R3B ULK1 CLN8 TTLL6 ST6GALNAC5 NUP58P1 RP11-185O21.1
RP11-272M24.2 BCRP9 RP11-702F3.2 ELSPBP1 OR2I1 NIPSNAP1 RP11-96L14.8 LRIG3 GOLGA6L4 RTN4RL1 AC124312.1 RP11-468N14.09 OTOG SPRING1 CADM4 LIN7A AFDN DNMT3A CRISPLD1 CASKIN1 MED15P1 LHFPL1 DSC2 TMEM151B LY6H
FRMPD2 ZFHX2 SEMA6A CHFR CERS4 UGT3A1 RP11-373A6.1 RERE RASA4CP BRSK2 FAM90A28P SOX1 IGDCC3 PLEKHH1 EXOC7 VWCE UBD TP53INP1 GTF2IP1 FAM231B FURIN PROX1 RP13-619I2.2 SOX14 CTNND2
MAN1A1 P3H1 MAPK4 CTXN1 ANKRD66 APOE BRINP2 LRTM2 SCN5A CDO1 RP11-432M8.19 MICAL1 ZFR2 PCDHA4 MSI1 NLGN4X KANK1 POU3F4 ZFP36L2 IRF2BP2 SYAP1 ZNF445 UNC13B RAD1P2 CFAP77
